Organism: Homo sapiens
Source: Harmonizome dataset DisGeNET Gene-Disease Associations
Set type: disease
Association: gene-disease associations curated from genetic association studies
Measurement: genetic association by data aggregation from genome-wide association and other genetic association studies

Genes (25):
AIF1, ALB, BGN, CARD8, DUSP6, EGF, FCGR3A, FCGR3B, FOXA1, HSPB1, HSPB2, HSPB3, MCAM, MMP3, MYC, NOD2, NOTCH1, PARP3, PRDX3, SLC39A1, SOX9, TET1, TGFB1, VCL, VEGFA

Gene list: Obstructive Ureterocele
Link: https://www.disgenet.org/browser/0/1/0/C4049883
